Organism: Homo sapiens
Source: ChEA3 tissue library, other lower GI
Content: genes co-expressed with the factor in samples of this tissue

Co-expressed genes (300):
DMAC2L, TEX9, WHAMMP3, EPC1, CCDC171, USP49, ZNF891, MPV17L, EDRF1, IGFL4, FBXL13, DYNAP, ATXN3, METTL15, ZNF765, RRN3P1, ZNF675, CTD-2554C21.2, ANKRD20A19P, ZNF382, XX-CR54.1, ZNF471, ANKRD26, ZNF717, ZNF19,
MDM2, RP11-484L7.1, ALG11, TPTEP1, ZNF546, SPATA17, ZNF26, ZNF268, ZNF605, TTC34, ZNF566, EPB41L4A, CROCCP3, RP11-9J18.1, SLC22A25, MED6, CCDC30, CFAP69, RP11-1023L17.1, KLRD1, GLB1L3, ZNF562, ZNF429, LLPH, SCART1,
FBXO24, MTERF1, DLEU1, SLC38A6, MACROD2, LONP2, ZNF571, CCDC122, MMS22L, ZNF480, STK33, TSEN2, NAA35, INTS6, KCNJ6, ZNF519, ZNF619, MYLK3, ZNF564, LRRC37A3, ALG1L2, ZNF816, CTD-2311M21.2, BDP1, SERPINA10,
ZNF670-ZNF695, FBXO25, POU5F2, ZNF431, BCLAF3, SLFN12L, ZNF442, ZNF43, METTL6, USP8, ERCC4, TLK2, SHQ1, CA5B, ZNF529, ZNF280D, NPAP1, SUGT1, RP11-124L9.2, SNX18P3, HLA-DPB2, SANBR, RP5-1021I20.4, ABRAXAS1, ZNF493,
PUS7L, MTAP, WTIP, CCDC90B, ATP5F1AP10, ZNF573, LASP1NB, ZNF626, FRRS1L, SNAPC1, KIAA2012, CFL1P1, WRN, RBM48, LINC02898, TPH2, TCTN2, DISC1, RP11-646I6.3, ZNF844, TTC7B, ZNF611, NAA15, ZNF345, RP11-453N18.1,
TPTE2P2, C12orf60, GALR1, NSUN3, CCDC91, SCN1A, LHFPL5, INTU, TAC4, ACSBG1, PPHLN1, RP5-1063M23.3, ZC3H6, ZNF264, LRP2BP, SPEF2, CAPS2, QTRT2, HLA-L, LRRC49, ZNF250, C2orf92, RP11-504P24.3, ZNF782, ANKRD36,
ZNF595, DNAL1, ZNF37A, HNRNPA1P54, RXYLT1, RP11-705C15.2, SPICE1, THUMPD3, EFCAB6, ERV3-1, ST8SIA1, SUZ12P1, NOTCH2NLA, IGSF5, ZNF559, LRRC37BP1, XRCC2, HELB, ZNF141, RP11-726G1.1, ADAM20, CC2D2B, ODF2L, MTHFD2L, ZNF714,
HERC2P4, HTRA4, GVQW1, TAOK1, DNAH14, POTEI, WDR89, AGO3, MRPL42, NXPE3, SLC9A7, VDAC1P8, ZNF549, ZNF470, SENP7, RP11-226E21.4, ZNF845, LRIG2, STK31, GPATCH2, ZNF347, TMC3, BMS1P22, RPL3L, IQCF3,
TMEM209, BICD1, BAZ2B, RAD51D, EYS, ZCCHC7, ZNF44, CHMP1B2P, ZNF430, PIAS2, ZNF808, HAUS2, GOLGA2P11, CEP152, ANKRD6, SMG1P2, GAN, ERVFRD-1, DET1, DPH6, CEP162, TBC1D32, IQCH, KSR2, AL023806.1,
ZNF788P, FAM228B, C4BPB, RP11-815J4.6, ARHGAP11B, PGGT1B, ZNF674, MCPH1, PDP2, NXNL2, MTO1, TMC2, PGBD4, ZNF551, CRLF3, AKR1B15, KIAA0586, GGNBP1, ZNF701, ZNF383, CPN2, CEP43, ZNF616, LHX4, CTCFL,
ZNF790, POLR1HASP, DRC8, CCDC144BP, PRPF18, SUGT1P2, GPR137C, ATAD5, ZNF737, HOOK3, TMEM161B, CCDC148, DENND6A, CFAP92, ITK, KCNV1, BMS1P17, ZNF333, UTP15, AK9, GOLGA2P5, RP11-101O6.2, TIMM23B, TRAPPC3L, GADL1,
DUXAP9, TRDMT1, ADAT1, HEATR3, CEP83, ANKRD20A3P, B4GALNT2, ASPA, KCNB1, ZKSCAN7, RP11-159D12.5, MTRFR, PFN1P2, AC002429.5, FAM47E, XKR5, ADCY10P1, ARK2N, USP3, ZNF99, THAP9, CCDC66, ZNF713, TPRXL, RAD9B

Transcription factor: ZNF200 (zinc finger protein 200)
